Osteochondritis dissecans
Homo sapiens, Enrichr library PheWeb 2019

Set type: genes mapped to variants associated with a trait
Resource: http://pheweb.sph.umich.edu/

Genes (11):
- ATXN1L (ataxin 1 like)
- CLRN3 (clarin 3)
- DMD (dystrophin)
- IST1 (IST1 factor associated with ESCRT-III)
- KCNH7 (potassium voltage-gated channel subfamily H member 7)
- MICAL2 (microtubule associated monooxygenase, calponin and LIM domain containing 2)
- MMADHC (metabolism of cobalamin associated D)
- RFX8 (regulatory factor X8)
- VAX2 (ventral anterior homeobox 2)
- ZNF716 (zinc finger protein 716)
- ZNF821 (zinc finger protein 821)
